Relations of Homo sapiens PRR5L in MSigDB transcription factor motif sets, through Pathway Commons

PRR5L has its expression controlled by CBFA2T2; CBFA2T3; ETS2; RUNX1; STAT4; STAT5B; STAT6.